progressive leukoencephalopathy with ovarian failure
Xenopus tropicalis, Alliance of Genome Resources disease annotations

An leukodystrophy characterized by loss of motor and cognitive skills, usually with onset in young adulthood, that has material basis in compound heterozygous mutation in the AARS2 gene on chromosome 6p21.

Identifier: DOID:0070396
Synonyms: LKENP
Parent terms: is a autosomal recessive disease; is a leukodystrophy; is a ovarian disease; is a Leukoencephalopathies
Evidence codes: IEA electronic annotation

Associated genes (1):
- aars2 (alanyl-tRNA synthetase 2, mitochondrial): implicated via orthology, IEA based on AARS2 (Hsa)
